Disease: dextro-looped transposition of the great arteries
Species: Homo sapiens
Database: Alliance of Genome Resources disease annotations
Description: A congenital heart disease characterized by complete inversion of the great vessels where the aorta incorrectly arises from the right ventricle and the pulmonary artery incorrectly arises from the left ventricle.
Identifier: DOID:0060770
Synonyms: congenitally uncorrected transposition of the great arteries; congenitally uncorrected transposition of the great vessels; dextro-looped transposition of the great arteries 1; D-TGA; DTGA1; great arteries transposition
Parent terms: is a congenital heart disease
Child terms with annotated genes: multiple types of congenital heart defects 6 (1); double outlet right ventricle (4)
Evidence codes: IAGP association of genotype and phenotype; IEA electronic annotation

Associated genes (7):
- CFC1 (cryptic, EGF-CFC family member 1): implicated via orthology, IEA based on Cfc1 (Mmu)
- CFC1B (cryptic, EGF-CFC family member 1B): implicated via orthology, IEA based on Cfc1 (Mmu)
- DVL2 (dishevelled segment polarity protein 2): implicated via orthology, IEA based on Dvl2 (Mmu)
- HSPG2 (heparan sulfate proteoglycan 2): implicated via orthology, IEA based on Hspg2 (Mmu)
- MED13L (mediator complex subunit 13L): implicated, IAGP PMID:14638541
- MTHFR (methylenetetrahydrofolate reductase): implicated, IAGP PMID:22868813
- SLC19A1 (solute carrier family 19 member 1): implicated, IAGP PMID:22868813

Further genes annotated to more specific terms (3):
GDF1 ISL1 ECE1
